C5AR2 (Homo sapiens): relations recorded in curated interaction databases

C5AR2 interacts with ABCA7 (IntAct/BioGRID) [PMID 28298427]; ABHD17A (IntAct/BioGRID) [PMID 28514442, 33961781]; ABHD17B (IntAct/BioGRID) [PMID 28514442, 33961781]; ABHD6 (IntAct/BioGRID) [PMID 28514442, 33961781]; ACO2 (IntAct/BioGRID) [PMID 28298427]; ADCK1 (IntAct/BioGRID) [PMID 28514442, 33961781]; AGPAT1 (IntAct/BioGRID) [PMID 28514442]; ARL6IP5 (IntAct/BioGRID) [PMID 28514442, 33961781]; ASPHD2 (IntAct/BioGRID) [PMID 28514442, 33961781]; ATL2 (IntAct/BioGRID) [PMID 28514442, 33961781]; ATL3 (IntAct/BioGRID) [PMID 28514442, 33961781]; ATM (IntAct/BioGRID) [PMID 28514442]; ATP12A (IntAct/BioGRID) [PMID 28514442, 33961781]; ATP13A3 (IntAct/BioGRID) [PMID 28514442, 33961781]; ATP1A3 (BioGRID) [PMID 33961781]; BTAF1 (IntAct/BioGRID) [PMID 28514442, 33961781]; C3 (HPRD) [PMID 11773063]; C4A (HPRD) [PMID 11773063]; C4orf3 (IntAct/BioGRID) [PMID 28298427]; C5AR1 (HPRD) [PMID 11773063]; CALM1 (BioGRID) [PMID 28298427]; CALM2 (BioGRID) [PMID 28298427]; CALM3 (BioGRID) [PMID 28298427]; COQ8B (IntAct/BioGRID) [PMID 28514442, 33961781]; CYBA (BioGRID) [PMID 33961781].
C5AR2 interacts with DCDC2 (IntAct) [PMID 32296183]; DHRS3 (IntAct/BioGRID) [PMID 28514442, 33961781]; DPH6 (IntAct/BioGRID) [PMID 28514442]; EDA (IntAct/BioGRID) [PMID 28514442, 33961781]; EVI5L (IntAct/BioGRID) [PMID 28514442, 33961781]; EXOC6 (BioGRID) [PMID 33961781]; FIRRM (IntAct/BioGRID) [PMID 28514442, 33961781]; GAK (IntAct/BioGRID) [PMID 28514442, 33961781]; GBF1 (BioGRID) [PMID 33961781]; GLMN (IntAct/BioGRID) [PMID 28514442]; GLMP (IntAct/BioGRID) [PMID 28514442, 33961781]; GOLPH3 (IntAct/BioGRID) [PMID 28514442, 33961781]; GOLPH3L (IntAct/BioGRID) [PMID 28514442, 33961781]; GSTCD (IntAct/BioGRID) [PMID 28514442, 33961781]; GUF1 (IntAct/BioGRID) [PMID 28514442, 33961781]; HAGHL (IntAct/BioGRID) [PMID 28298427]; HERC2 (IntAct/BioGRID) [PMID 28298427]; HERPUD1 (IntAct/BioGRID) [PMID 28298427]; HMOX1 (IntAct/BioGRID) [PMID 28514442, 33961781]; HTT (IntAct/BioGRID) [PMID 28514442]; ILVBL (IntAct/BioGRID) [PMID 28514442]; LMBRD2 (IntAct/BioGRID) [PMID 28514442, 33961781]; LRRC8A (IntAct/BioGRID) [PMID 28514442]; MAN1A2 (IntAct/BioGRID) [PMID 28514442, 33961781]; MCL1 (IntAct/BioGRID) [PMID 28514442, 33961781].
C5AR2 interacts with NR2F2 (IntAct/BioGRID) [PMID 28514442, 33961781]; NR2F6 (IntAct/BioGRID) [PMID 28514442, 33961781]; NUS1 (IntAct/BioGRID) [PMID 28514442, 33961781]; PANX1 (IntAct/BioGRID) [PMID 28514442, 33961781]; PDXDC1 (IntAct/BioGRID) [PMID 28514442, 33961781]; PI4KA (IntAct/BioGRID) [PMID 28514442]; PLD1 (IntAct/BioGRID) [PMID 28514442, 33961781]; PLXDC1 (IntAct/BioGRID) [PMID 28298427]; PTPN1 (IntAct/BioGRID) [PMID 28514442, 33961781]; PTPN2 (IntAct/BioGRID) [PMID 28514442, 33961781]; PTPN9 (IntAct/BioGRID) [PMID 28514442, 33961781]; SCN1B (IntAct/BioGRID) [PMID 28298427]; SCRIB (IntAct/BioGRID) [PMID 28298427]; SIMC1 (IntAct/BioGRID) [PMID 28514442, 33961781]; SLC12A7 (IntAct/BioGRID) [PMID 28514442, 33961781]; SLC12A9 (IntAct/BioGRID) [PMID 28514442, 33961781]; SLC19A2 (IntAct/BioGRID) [PMID 28514442]; SLC25A11 (IntAct/BioGRID) [PMID 28298427]; SLC26A11 (IntAct/BioGRID) [PMID 28298427]; SLC7A2 (IntAct/BioGRID) [PMID 28514442, 33961781]; STX17 (IntAct/BioGRID) [PMID 28514442, 33961781]; SYNGR2 (IntAct/BioGRID) [PMID 28298427]; TELO2 (IntAct/BioGRID) [PMID 28514442]; TMEM234 (IntAct/BioGRID) [PMID 28298427]; TMEM97 (IntAct/BioGRID) [PMID 28514442].
C5AR2 interacts with TTK (IntAct/BioGRID) [PMID 28514442, 33961781]; TUBA4A (IntAct/BioGRID) [PMID 28514442]; TUBGCP2 (IntAct/BioGRID) [PMID 28514442, 33961781]; UBXN8 (IntAct/BioGRID) [PMID 28514442, 33961781]; XRCC3 (IntAct/BioGRID) [PMID 28514442, 33961781].